GO term: serine import across plasma membrane
Species: Mus musculus
Database: Gene Ontology annotations
Description: The directed movement of serine from outside of a cell, across the plasma membrane and into the cytosol.
Identifier: GO:0098718
Synonyms: serine import into cell
Parent terms: is a serine transport; is a amino acid import across plasma membrane; is a carboxylic acid transmembrane transport
Child terms with annotated genes: L-serine import across plasma membrane (3)
Aspect: biological process
Evidence codes: IDA direct assay

Genes annotated directly (1):
- Slc1a4 (solute carrier family 1 (glutamate/neutral amino acid transporter), member 4): acts upstream of or within, IDA PMID:11030592

Further genes annotated to more specific terms (2):
Slc38a2, Slc38a5
